# intestinal polyposis

Organism: Homo sapiens
Source: Harmonizome dataset HPO Gene-Disease Associations
Set type: phenotype
Association: gene-phenotype associations by mapping disease genes to disease phenotypes
Measurement: association by data aggregation

The presence of multiple polyps in the intestine. (Human Phenotype Ontology, HP_0200008)

Genes (35):
ACVRL1, AKT1, APC, AXIN2, BMPR1A, BUB1, BUB1B, BUB3, CEP57, CTNNB1, ECE1, EDN3, EDNRB, ENG, GDF2, GDNF, GNAS, GREM1, KLLN, L1CAM, MLH1, MSH2, MSH6, MUTYH, NRTN,
PIK3CA, PMS2, PTCH1, PTEN, RET, SDHB, SDHC, SDHD, SMAD4, STK11

Link: http://compbio.charite.de/hpoweb/showterm?id=HP:0200008
